Gene list: GPCR, family 3, metabotropic glutamate receptor
Species: Homo sapiens
Database: Harmonizome dataset InterPro Predicted Protein Domain Annotations
Link: https://www.ebi.ac.uk/interpro/entry/IPR000162
Set type: protein domain
Association: protein-protein domain associations by sequence similarity to domain signatures
Measurement: association by computational motif search

Genes (8):
- GRM4 (glutamate metabotropic receptor 4)
- GRM7 (glutamate metabotropic receptor 7)
- GRM5 (glutamate metabotropic receptor 5)
- GRM2 (glutamate metabotropic receptor 2)
- GRM1 (glutamate metabotropic receptor 1)
- GRM3 (glutamate metabotropic receptor 3)
- GRM8 (glutamate metabotropic receptor 8)
- GRM6 (glutamate metabotropic receptor 6)
